16289389-TableS1
Homo sapiens, Enrichr library GeneSigDB

Study: PMID:16289389
Set type: gene signatures transcribed from tables of published papers
Resource: https://pubmed.ncbi.nlm.nih.gov/22110038/

Genes (162):
LHFPL6, EEF1AKMT3, SYNGR1, EML3, HSPA1A, AC010326.1, MYO6, CYFIP2, GSE1, SEPTIN6, MAZ, POLR2C, TGFB2, CR2, CCND2, EEF1B2, TNFSF13, EBP, CD19, TRAF3, PTPRC, BHLHE41, BTRC, JUN, OTC,
ALG13, C4BPA, L1CAM, DMPK, CBFA2T3, IL16, C7, MYCBP2, AGTR2, NFASC, NDRG1, CXCL2, KIAA0586, BANK1, IRAG2, GLUL, VAV3, BOP1, IGHM, HSPA1B, CLTB, SRRM1, TCL1A, PNO1, RGS5,
DAB2, CLEC4M, ITFG2, PRR4, SCNN1A, SFTPD, CRLF3, RP11-510N19.5, SHH, STAP1, F5, KLF5, AIG1, NUP50, PATJ, UBC, GPR18, Z99127.2, RP11-738E22.2, GLIPR1, DNASE1L3, AC011479.3, MTMR9, AHSP, ARHGAP19,
CPLX2, P2RY13, EIF2B4, ENTPD6, RPN2, APP, PTENP1, TM9SF1, BHLHE40, CNDP2, DDOST, SFTPA2, EPHA3, EPB41L1, CLASP2, GPRC5A, RPL27, DHCR7, FASTKD2, PPP1R16B, RGS19, MEOX1, QSOX1, CCDC69, VEGFA,
MS4A1, RTEL1, ADARB1, CCR7, MGAT3, VCAM1, CENPO, LYRM9, CBX6, GAD2, FNBP1, GGA2, NPAS2, IKZF1, ADAM19, DZIP1, AP000642.1, IRF8, ZNF609, MDM2, SEMA5A, LILRA4, PPME1, S100A11, ABL2,
SI, GYPA, HSPA4, CBX4, GIMAP6, ZBTB1, NCOA1, RIMS1, AC007241.4, ZFR2, P2RY14, PRKCB, S1PR1, EDDM3A, LGALS2, IFIT5, SPAG1, MSRB2, HP, PCP4, CCR6, RASGRP2, DUT, PDCD4, TMA7,
HEATR6, PAX5, TRPM6, ZBTB7A, RP11-193H5.2, RP5-1007M22.3, LAMP1, LAMA4, TBC1D8, NARF, SLC17A7, MBNL1
